Phenotype: increased circulating leptin level
Species: Mus musculus
Database: Mouse Genome Informatics, Mammalian Phenotype annotations of single-gene genotypes
Description: greater than the normal blood concentration of the peptide hormone secreted by white adipocytes and believed to regulate food intake and energy balance
Identifier: MP:0005669
Synonyms: hyperleptinaemia
Parent terms: is a abnormal circulating leptin level; is a increased circulating hormone level

Genes whose perturbation gives this phenotype (106):
- a (nonagouti): A<y>/A PMID:18172198
- Adipor1 (adiponectin receptor 1): Adipor1<tm1Dgen>/Adipor1<tm1Dgen> PMID:17327425
- Adra1b (adrenergic receptor, alpha 1b): Adra1b<tm1Cta>/Adra1b<tm1Cta> PMID:14581480
- Akr1b7 (aldo-keto reductase family 1, member B7): Akr1b7<tm1.1Anm>/Akr1b7<tm1.1Anm> PMID:22851578
- Alkbh7 (alkB homolog 7): Alkbh7<tm1.1Klng>/Alkbh7<tm1.1Klng> PMID:23572141
- Alms1 (ALMS1, centrosome and basal body associated): Alms1<L2131X>/Alms1<L2131X> PMID:17206865
- Alox5 (arachidonate 5-lipoxygenase): Alox5<tm1Fun>/Alox5<tm1Fun> PMID:16200066
- Angptl6 (angiopoietin-like 6): Angptl6<tm1Yo>/Angptl6<tm1Yo> PMID:15778720
- Ankrd26 (ankyrin repeat domain 26): Ankrd26<Gt(XK525)Byg>/Ankrd26<Gt(XK525)Byg> PMID:18162531
- Apmap (adipocyte plasma membrane associated protein): Apmap<tm1.2Jgbs>/Apmap<tm1.2Jgbs> PMID:28559441
- Apoc3 (apolipoprotein C-III): Apoc3<tm1Unc>/Apoc3<tm1Unc> PMID:15734841
- Bbs1 (Bardet-Biedl syndrome 1): Bbs1<tm1Vcs>/Bbs1<tm1Vcs> PMID:18032602
- Bbs10 (Bardet-Biedl syndrome 10): Bbs10<tm1.2Vmar>/Bbs10<tm1.2Vmar> PMID:26273430
- Bbs12 (Bardet-Biedl syndrome 12): Bbs12<tm1.1Vmar>/Bbs12<tm1.1Vmar> PMID:22958920
- Bbs2 (Bardet-Biedl syndrome 2): Bbs2<tm1.1Huss>/Bbs2<tm1.1Huss> PMID:32620959
- Bbs4 (Bardet-Biedl syndrome 4): Bbs4<Gt1Nk>/Bbs4<Gt1Nk> PMID:16794820
- Brd2 (bromodomain containing 2): Brd2<Gt(RRT234)Byg>/Brd2<+> PMID:19883376
- Brs3 (bombesin-like receptor 3): Brs3<tm1Hoh>/Brs3<tm1Hoh> PMID:9367152; Brs3<tm1Jfb>/Brs3<tm1Jfb> PMID:18039774
- C1qtnf9 (C1q and tumor necrosis factor related protein 9): C1qtnf9<tm1(KOMP)Vlcg>/C1qtnf9<tm1(KOMP)Vlcg> PMID:24473438
- Ccdc80 (coiled-coil domain containing 80): Ccdc80<tm1Ftrm>/Ccdc80<tm1Ftrm> PMID:22753645
- Ccl2 (C-C motif chemokine ligand 2): Ccl2<tm1Rol>/Ccl2<tm1Rol> PMID:17473219
- Cd36 (CD36 molecule): Cd36<tm1Mfe>/Cd36<tm1Mfe> PMID:17440173
- Cdkal1 (CDK5 regulatory subunit associated protein 1-like 1): Cdkal1<Gt(6062)Tgen>/Cdkal1<Gt(6062)Tgen> PMID:23173044
- Ceacam2 (CEA cell adhesion molecule 2): Ceacam2<tm1Snaj>/Ceacam2<tm1Snaj> PMID:20381490
- Clock (clock circadian regulator): Clock<m1Jt>/Clock<m1Jt> PMID:15845877
- Cpe (carboxypeptidase E): Cpe<tm1Yplo>/Cpe<tm1Yplo> PMID:15358678
- Crebbp (CREB binding protein): Crebbp<Gt(U-San)112Imeg>/Crebbp<+> PMID:11818964
- Csf2 (colony stimulating factor 2 (granulocyte-macrophage)): Csf2<tm1Mlg>/Csf2<tm1Mlg> PMID:16276414
- Ctf1 (cardiotrophin 1): Ctf1<tm1Msd>/Ctf1<tm1Msd> PMID:21803294
- Cyp19a1 (cytochrome P450, family 19, subfamily a, polypeptide 1): Cyp19a1<tm1Esi>/Cyp19a1<tm1Esi> PMID:11070087
- Ddi2 (DNA-damage inducible protein 2): Rsc1a1<tm1Koep>/Rsc1a1<tm1Koep> PMID:15601832
- Drd3 (dopamine receptor D3): Drd3<tm1Stl>/Drd3<tm1Stl> PMID:15084447
- Esr1 (estrogen receptor 1 (alpha)): Esr1<tm1Ksk>/Esr1<tm1Ksk> PMID:11095962
- Fabp2 (fatty acid binding protein 2, intestinal): Fabp2<tm1Mto>/Fabp2<tm1Mto> PMID:11023988
- Ffar4 (free fatty acid receptor 4): Ffar4<tm1Gdds>/Ffar4<tm1Gdds> PMID:22343897
- Fgf21 (fibroblast growth factor 21): Fgf21<tm1Emf>/Fgf21<tm1Emf> PMID:19819944
- Fto (FTO alpha-ketoglutarate dependent dioxygenase): Fto<I367F>/Fto<I367F> PMID:19680540
- Ghr (growth hormone receptor): Ghr<tm1Jjk>/Ghr<tm1Jjk> PMID:16174655
- Gnas (GNAS complex locus): Gnas<tm4Lsw>/Gnas<+> PMID:15883378
- Gpr26 (G protein-coupled receptor 26): Gpr26<tm1Yugs>/Gpr26<tm1Yugs> PMID:22815809
- Gpr61 (G protein-coupled receptor 61): Gpr61<tm1Dgen>/Gpr61<tm1Dgen> PMID:21971119
- Gt(ROSA)26Sor (gene trap ROSA 26, Philippe Soriano): Gt(ROSA)26Sor<tm1.1(CAG-Fto)Rdc>/Gt(ROSA)26Sor<+> PMID:21076408
- Gucy2c (guanylate cyclase 2c): Gucy2c<tm1Gar>/Gucy2c<tm1Gar> PMID:21865642
- Hdc (histidine decarboxylase): Hdc<tm1Nagy>/Hdc<tm1Nagy> PMID:12960041
- Helz2 (helicase with zinc finger 2, transcriptional coactivator): Helz2<tm1Tesa>/Helz2<tm1Tesa> PMID:25004093
- Hint2 (histidine triad nucleotide binding protein 2): Hint2<tm1.1Geno>/Hint2<tm1.1Geno> PMID:22961760
- Hrh1 (histamine receptor H1): Hrh1<tm1Wtn>/Hrh1<tm1Wtn> PMID:15331534
- Hrh3 (histamine receptor H3): Hrh3<tm1Kot>/Hrh3<tm1Kot> PMID:12488429
- Htr2c (5-hydroxytryptamine (serotonin) receptor 2C): Htr2c<tm1Jul>/Y PMID:9771748; Htr2c<tm1Jke>/Y PMID:19038216
- Il11 (interleukin 11): Il11<tm1Moto>/Il11<tm1Moto> PMID:36424386
- Il1r1 (interleukin 1 receptor, type I): Il1r1<tm1Imx>/Il1r1<tm1Imx> PMID:16644674
- Irs2 (insulin receptor substrate 2): Irs2<tm1Mfw>/Irs2<tm1Mfw> PMID:11014193
- Kdm3a (lysine (K)-specific demethylase 3A): Kdm3a<tm1.1Jsak>/Kdm3a<tm1.1Jsak> PMID:19624751
- Lep (leptin): Lep<ob>/Lep<ob> PMID:12000791; Lep<m1Yst>/Lep<m1Yst> PMID:21151569
- Lepr (leptin receptor): Lepr<tm1Mgmj>/Lepr<tm1Mgmj> PMID:12594516; Lepr<db>/Lepr<db> PMID:15070774; Lepr<tm1Chua>/Lepr<tm1Chua> PMID:15389315; 16 more
- Lif (leukemia inhibitory factor): Lif<tm1Stw>/Lif<tm1Stw> PMID:14741342
- Lnpep (leucyl/cystinyl aminopeptidase): Lnpep<tm1Ske>/Lnpep<tm1Ske> PMID:25534853
- Lztfl1 (leucine zipper transcription factor-like 1): Lztfl1<tm1.3Zpl>/Lztfl1<tm1.3Zpl> PMID:30423168
- Mc3r (melanocortin 3 receptor): Mc3r<tm1Lvp>/Mc3r<tm1Lvp> PMID:10973258; Mc3r<tm1Butl>/Mc3r<tm1Butl> PMID:21984834
- Mc4r (melanocortin 4 receptor): Mc4r<tm1Dhu>/Mc4r<tm1Dhu> PMID:9019399; Mc4r<tm1Lowl>/Mc4r<tm1Lowl> PMID:21906580
- Mkks (McKusick-Kaufman syndrome): Mkks<tm1Vcs>/Mkks<tm1Vcs> PMID:15772095
- Mrap2 (melanocortin 2 receptor accessory protein 2): Mrap2<tm1.1Maj>/Mrap2<tm1.1Maj> PMID:23869016
- Ncoa1 (nuclear receptor coactivator 1): Ncoa1<tm1.1Hkaw>/Ncoa1<tm1.1Hkaw> PMID:15312245
- Ncoa3 (nuclear receptor coactivator 3): Ncoa3<tm1.1Bwo>/Ncoa3<tm1.1Bwo> PMID:20534466
- Neil1 (nei endonuclease VIII-like 1 (E. coli)): Neil1<tm1Rsld>/Neil1<tm1Rsld> PMID:16446448
- Nmu (neuromedin U): Nmu<tm1Mko>/Nmu<tm1Mko> PMID:15448684
- Nos3 (nitric oxide synthase 3, endothelial cell): Nos3<tm2.1Plh>/Nos3<tm2.1Plh> PMID:23291238
- Npbwr1 (neuropeptides B/W receptor 1): Npbwr1<tm1Rck>/Npbwr1<tm1Rck> PMID:12925742
- Npffr2 (neuropeptide FF receptor 2): Npffr2<tm1.1Hhzg>/Npffr2<tm1.1Hhzg> PMID:30413707
- Npy1r (neuropeptide Y receptor Y1): Npy1r<tm1Tped>/Npy1r<tm1Tped> PMID:9623984; Npy1r<tm1Tped>/Npy1r<tm1Tped> PMID:14525913
- Npy5r (neuropeptide Y receptor Y5): Npy5r<tm1Rpa>/Npy5r<tm1Rpa> PMID:14525913
- Ntrk2 (neurotrophic tyrosine kinase, receptor, type 2): Ntrk2<tm1Mini>/Ntrk2<+> PMID:24619096
- Nucks1 (nuclear casein kinase and cyclin-dependent kinase substrate 1): Nucks1<tm1.2Vter>/Nucks1<tm1.2Vter> PMID:24931609
- Oma1 (OMA1 zinc metallopeptidase): Oma1<tm1Otin>/Oma1<tm1Otin> PMID:22433842
- Osmr (oncostatin M receptor): Osmr<tm1Mtan>/Osmr<tm1Mtan> PMID:24695736
- Otp (orthopedia homeobox): Otp<M1H>/Otp<+> PMID:29107289; Otp<tm1Asim>/Otp<+> PMID:29107289
- Pcsk1 (proprotein convertase subtilisin/kexin type 1): Pcsk1<N222D>/Pcsk1<N222D> PMID:16644867
- Pik3ca (phosphatidylinositol-4,5-bisphosphate 3-kinase catalytic subunit alpha): Pik3ca<tm1Bvan>/Pik3ca<+> PMID:16625210
- Plekhn1 (pleckstrin homology domain containing N1): Plekhn1<tm1.1Hkon>/Plekhn1<tm1.1Hkon> PMID:27616329
- Plin1 (perilipin 1): Plin1<tm1Cdl>/Plin1<tm1Cdl> PMID:11371650
- Plscr3 (phospholipid scramblase 3): Plscr3<tm1Sims>/Plscr3<tm1Sims> PMID:15328404
- Pnpla2 (patatin-like phospholipase domain containing 2): Pnpla2<tm1Rze>/Pnpla2<tm1Rze> PMID:16675698
- Pomc (pro-opiomelanocortin-alpha): Pomc<tm2Ute>/Pomc<tm2Ute> PMID:10470087; Pomc<tm2Ute>/Pomc<+> PMID:10470087; Pomc<tm1Low>/Pomc<tm1Low> PMID:12697680
- Pparg (peroxisome proliferator activated receptor gamma): Pparg<tm2Avp>/Pparg<tm2Avp> PMID:15919792; Pparg<tm1Tka>/Pparg<+> PMID:10549291
- Ppp1r3c (protein phosphatase 1, regulatory subunit 3C): Ppp1r3c<tm1Ars>/Ppp1r3c<+> PMID:12727934
- Prdx5 (peroxiredoxin 5): Prdx5<tm1Dsle>/Prdx5<tm1Dsle> PMID:29777756
- Prep (prolyl endopeptidase): Prep<Gt(RRM213)Byg>/Prep<Gt(RRM213)Byg> PMID:19564876
- Prlh (prolactin releasing hormone): Prlh<tm1Taon>/Prlh<tm1Taon> PMID:19033670; Prlh<tm2Smln>/Prlh<tm2Smln> PMID:25176149
- Prlhr (prolactin releasing hormone receptor): Prlhr<tm1Dgen>/Prlhr<tm1Dgen> PMID:17904108
- Prox1 (prospero homeobox 1): Prox1<tm1Gco>/Prox1<+> PMID:16170315
- Ptcd1 (pentatricopeptide repeat domain 1): Ptcd1<tm1(KOMP)Vlcg>/Ptcd1<+> PMID:28835921
- Ptgs2 (prostaglandin-endoperoxide synthase 2): Ptgs2<tm1Unc>/Ptgs2<+> PMID:11444591
- Pyy (peptide YY): Pyy<tm1.1Batt>/Pyy<tm1.1Batt> PMID:16950139
- Rai1 (retinoic acid induced 1): Rai1<tm1Jrl>/Rai1<+> PMID:20663924
- Sat1 (spermidine/spermine N1-acetyl transferase 1): Sat1<tm1Alh>/Sat1<tm1Alh> PMID:17189273
- Selenom (selenoprotein M): Selenom<tm1(KOMP)Vlcg>/Selenom<tm1(KOMP)Vlcg> PMID:23880772
- Serpina12 (serine (or cysteine) peptidase inhibitor, clade A (alpha-1 antiproteinase, antitrypsin), member 12): Serpina12<tm1Jwada>/Serpina12<tm1Jwada> PMID:22837305; Serpina12<tm1Jwada>/Serpina12<+> PMID:22837305
- Sim1 (single-minded family bHLH transcription factor 1): Sim1<tm1.1Az>/Sim1<+> PMID:14982752
- Snap25 (synaptosomal-associated protein 25): Snap25<tm1.1Bark>/Snap25<tm1.1Bark> PMID:26195742
- Sqstm1 (sequestosome 1): Sqstm1<tm1Keta>/Sqstm1<tm1Keta> PMID:24027277
- Sstr5 (somatostatin receptor 5): Sstr5<tm1Hawi>/Sstr5<tm1Hawi> PMID:12511609
- Steap4 (STEAP family member 4): Steap4<tm1Dgen>/Steap4<tm1Dgen> PMID:17482547
- Thra (thyroid hormone receptor alpha): Thra<tm1Brnt>/Thra<+> PMID:12869545
- Ubb (ubiquitin B): Ubb<tm1Rrk>/Ubb<tm1Rrk> PMID:18299572
- Wdtc1 (WD and tetratricopeptide repeats 1): Wdtc1<Gt(RRF015)Byg>/Wdtc1<+> PMID:17767906
- Zeb1 (zinc finger E-box binding homeobox 1): Zeb1<Tw>/Zeb1<+> PMID:21980308; Zeb1<tm1.1Ajg>/Zeb1<tm2.1Ajg> PMID:21980308
